Cell type: Myeloid derived suppressor cell (MDSC), Periodontium
Species: Homo sapiens
Database: CellMarker 2.0
Cell Ontology: CL:0000889
Papers: Single-cell RNA landscape of the osteoimmunology microenvironment in periodontitis. Theranostics 2022 (PMID 35154475)
Tissue: Periodontium
Condition: normal

Marker genes (1):
- LTF (lactotransferrin): experiment (PMID 35154475)
